Organism: Mus musculus
Source: Alliance of Genome Resources curated wild-type expression
Aspect: anatomical structure

Genes expressed here (15):
- Cd44 (CD44 antigen): (TS17, immunohistochemistry) PMID:7507029
- Cdkn1a (cyclin dependent kinase inhibitor 1A): (TS18, immunohistochemistry) PMID:37345578; (TS17, immunohistochemistry) PMID:37345578; 2 more
- Edn1 (endothelin 1): (TS15, RNA in situ) PMID:9449664; (TS14, RNA in situ) PMID:8824799
- Fgf15 (fibroblast growth factor 15): (TS16, RNA in situ) PMID:15081372
- Fgf3 (fibroblast growth factor 3): (TS17, RNA in situ) PMID:8631508; (TS15, RNA in situ) PMID:3293998; 1 more
- Fgf4 (fibroblast growth factor 4): (TS15, RNA in situ) PMID:7684245; (TS14, RNA in situ) PMID:1618140; 2 more
- Fgf8 (fibroblast growth factor 8): (TS13, RNA in situ) PMID:7583127; (TS14, RNA in situ) PMID:24650709; 4 more
- Foxi3 (forkhead box I3): (TS14, RNA in situ) PMID:24650709; (TS15, RNA in situ) PMID:24650709
- Hoxb1 (homeobox B1): (TS13, RNA in situ) PMID:1983472
- Mki67 (antigen identified by monoclonal antibody Ki 67): (TS14, immunohistochemistry) PMID:37345578; (TS15, immunohistochemistry) PMID:37345578; 1 more
- Nbl1 (NBL1, DAN family BMP antagonist): (TS17, RNA in situ) PMID:9831647
- Pax1 (paired box 1): (TS15, RNA in situ) PMID:10529422; (TS15, RNA in situ) PMID:25902370; 10 more
- Prrx2 (paired related homeobox 2): (TS15, knock-in reporter) PMID:9729491; (TS19, knock-in reporter) PMID:9729491
- Sox2 (SRY (sex determining region Y)-box 2): (TS17, RNA in situ) PMID:22087235
- Sp5 (trans-acting transcription factor 5): (TS13, RNA in situ) PMID:11231070; (TS13, RNA in situ) PMID:11071760

Structure: 2nd branchial pouch endoderm
Identifier: EMAPA:16276
Parent terms: is a branchial pouch endoderm; part of 2nd branchial pouch
